Organism: Homo sapiens
Source: Gene Ontology annotations
Aspect: cellular component
Evidence codes: IBA biological aspect of ancestor; IDA direct assay; IEA electronic annotation; IPI physical interaction; TAS traceable author statement

Genes annotated directly (5):
- MRE11: part of, IDA PMID:10888888; IDA PMID:15790808; IDA PMID:19151086; IDA PMID:27889449; 7 more
- MRNIP (MRN complex interacting protein): colocalizes with, IDA PMID:27568553
- NBN (nibrin): part of, IDA PMID:10888888; IDA PMID:19151086; IDA PMID:27889449; TAS PMID:27918544; 7 more
- RAD50 (RAD50 double strand break repair protein): part of, IDA PMID:10888888; IDA PMID:15790808; IDA PMID:16622404; IDA PMID:19151086; 6 more
- SP100 (SP100 nuclear body protein): colocalizes with, IDA PMID:15767676

Shown not to apply (1):
- RAD50 : part of, IDA PMID:27889449

GO term: Mre11 complex
Trimeric protein complex that possesses endonuclease activity; involved in meiotic recombination, DNA repair and checkpoint signaling. In Saccharomyces cerevisiae, the complex comprises Mre11p, Rad50p, and Xrs2p; complexes identified in other species generally contain proteins orthologous to the Saccharomyces cerevisiae proteins.
Identifier: GO:0030870
Synonyms: MRN complex; MRX complex; Rad50 complex; RAD50-MRE11-NBN complex; Rad50-Rad32-Nbs1 complex; RMX complex
Parent terms: is a nuclear protein-containing complex
